Organism: Homo sapiens
Source: Enrichr library Rummagene transcription factors
Set type: gene sets mined from supplementary tables of open-access papers
Resource: https://rummagene.com/

Genes (27):
AURKAIP1 SETSIP SRD5A1 MSL2 DCTN6 COPZ1 SRSF6 ZNF557 PLSCR1 NDUFB8 TUG1 SET ATP6V1C1 SUCO KLHL9 DEF8 ZNF558 ZBTB35 MON2 GMPS FANCM KDM5B RANBP3 MACIR SEMA6B
WAPL BAG5

Gene list: PMC6739105-aau4139 Table S5.xlsx-CMC-ZNF10 ZNF10
Study: PMC6739105
